Organism: Danio rerio
Source: Gene Ontology annotations
Aspect: biological process
Evidence codes: IBA biological aspect of ancestor; IMP mutant phenotype

Genes annotated directly (1):
- adgrl2a (adhesion G protein-coupled receptor L2a): acts upstream of or within, IMP PMID:34581723

Genes annotated directly: involved in, IBA (6):
- ajuba (ajuba LIM protein)
- dlg5b.1 (discs large MAGUK scaffold protein 5b, tandem duplicate 1)
- strip1 (striatin interacting protein 1)
- strip2 (striatin interacting protein 2)
- strn4 (striatin, calmodulin binding protein 4)
- wtip (WT1 interacting protein)

GO term: negative regulation of hippo signaling
Any process that stops, prevents, or reduces the frequency, rate or extent of hippo signaling.
Identifier: GO:0035331
Synonyms: negative regulation of hippo signaling pathway
Parent terms: is a regulation of hippo signaling; is a negative regulation of intracellular signal transduction
Regulates: negatively regulates hippo signaling
